# KCTD16

Organism: Homo sapiens
Source: miEAA, NPInter mature

microRNAs (15):
hsa-miR-494-3p hsa-miR-1301-3p hsa-miR-99b-3p hsa-miR-3182 hsa-miR-3145-3p hsa-miR-371a-3p hsa-miR-651-5p hsa-miR-1265 hsa-miR-199b-3p hsa-miR-4272 hsa-miR-660-5p hsa-miR-3156-5p hsa-miR-450b-3p hsa-miR-199a-3p hsa-miR-1912-3p
